craniodiaphyseal dysplasia, autosomal dominant
Homo sapiens, GenCC gene-disease validity submissions

Identifier: MONDO:0021021

Genes (1):
- SOST (sclerostin): limited (unknown, Labcorp Genetics (formerly Invitae)) PMID:21221996; limited (autosomal dominant, PanelApp Australia) PMID:17853455 PMID:20301406
